Structure: SM3L.aaa
Species: Caenorhabditis elegans
Database: WormBase anatomy annotations
Description: post-embryonic cell of pedigree SM3L.aaa
Identifier: WBbt:0007338
Parent terms: is a post-embryonic cell

Genes expressed here (1):
- dig-1 (Mesocentin): WBPaper00028377
